# zw10

Organism: Homo sapiens
Source: Harmonizome dataset GeneRIF Biological Term Annotations
Set type: biological term
Association: gene-biological term associations from literature-supported statements describing functions of genes
Measurement: association by literature curation

zw10 kinetochore protein. This gene encodes a protein that is one of many involved in mechanisms to ensure proper chromosome segregation during cell division. This protein is an essential component of the mitotic checkpoint, which prevents cells from prematurely exiting mitosis. [provided by RefSeq, Aug 2011] (NCBI Entrez Gene Database, 9183)

Genes (8):
- STX18 (syntaxin 18)
- ZWINT (ZW10 interacting kinetochore protein)
- GOSR1 (golgi SNAP receptor complex member 1)
- RINT1 (RAD50 interactor 1)
- DCTN2 (dynactin subunit 2)
- ZWILCH (zwilch kinetochore protein)
- KNTC1 (kinetochore associated 1)
- ZW10 (zw10 kinetochore protein)
